Organism: Mus musculus
Source: Enrichr library COVID-19 Related Gene Sets 2021
Set type: gene sets from coronavirus studies: infection signatures, host interactors and screen hits
Resource: https://maayanlab.cloud/covid19/

Genes (170):
Nr1d2, S100g, Scgb3a1, Rnase4, Rps13, Rpl38, Sftpc, Ctsh, Rpl26, Ucp1, Dvl1, Efemp1, Aldh1a1, Rpl21, Gng10, Pdgfra, Rps21, Mgst1, Wfdc2, Ogn, Cat, Gpam, HLA-DQB1, Limch1, Dmkn,
Fmo2, Mpeg1, Naca, Pcolce2, Npnt, Dpep1, Dram1, Serpine2, Itm2c, Eif3i, Rbbp7, Rpl11, Rpl13a, Btg1, Mfge8, Rpl12, Cox7a2, Eef1b2, Mat2a, Rpl37a, Rps14, Ppib, Ctss, Rpl22, Hc,
Mxra8, Lrat, Rps15, Ctsc, F2r, Vegfa, Prrg3, Rps15a, Egfl6, Tagln, Rpl27a, Rps5, Itga8, Rpl4, Pde5a, Rps24, Ammecr1l, Sftpb, Ndufa13, Sh2b1, Gdi2, Lyz1, Col3a1, P4hb, Dcn,
HLA-DRB5, Chia1, Rps18, Gabarap, Mdh2, Rpl13, Slc16a11, Scgb3a2, Rps19, Alcam, Rplp0, Rpl23, Cct2, Bpifa1, Poldip3, Npc2, Lamp2, Hsd11b1, Crip1, Ppia, Rgs2, Scgb1a1, Slc36a2, Pon1, Acat2,
Rpsa, Rpl19, Luc7l3, Dbp, Mgp, Uqcrc2, Serping1, Adamts15, RPS4Y1, Fkbp9, Rps7, Rps26, Eif3k, Rpl27, Hp, S100a4, Npm1, Atp1b1, Cd81, ZNF780A, Hlf, Eif3e, Snx17, Fabp5, Bcap31,
Plin2, Cyb5a, Rps17, Mamdc2, Snrpd2, Rps27a, Ywhab, CYP2F1, Rabl2, Erp44, Rpl3, Enpep, Rps10, Scd1, Pkd2, Cp, Cyfip1, Nrep, Rpn1, Specc1l, Rpl5, Rpl10a, Sftpd, Cox7a2l, Ces1g,
Rpl7, Lgals1, Myh10, Dpt, Cst3, Rps29, Sftpa1, Tagln2, HLA-DQA1, Fabp4, Taf7l, Lamp1, Rpl10, Cct5, Sh3bgrl, Klf9, Rpl7a, Cpne7, Fbxo16, Slc34a2

Gene set: SARS Perturbation 180 Down Genes from GEN3VA Mouse Lung; Accession: GSE19137 Platform: GPL1261 Entry 1
Study: GSE19137
